Organism: Homo sapiens
Source: GTRD 20.06
Method: at least one ChIP-seq meta-cluster of the factor in the promoter, -1000 to +100 bp from the transcription start site

Bound genes (1634):
USP37, EEF1B2, TMEM97, FLCN, ATPSCKMT, ENSG00000159239, HOXA10-HOXA9, ERC1, CPEB4, ZNF770, PIDD1, GPBP1L1, FKBP2, CNOT8, CCN1, ABCF2, Z98752.4, RNASEK-C17orf49, ALDH1A2, ACTR1A, C4orf46, IDE, DYNC2I2, FAM227B, BTNL8,
TATDN3, EIF3H, COMMD1, DAP3, ENSG00000187534, RAD54B, NUP37, PLEKHA6, LINC01730, ARPC4-TTLL3, ASTE1, CHCHD3, LSG1, ENSG00000281348, CD320, RPL22, MIP, ENSG00000268061, AKAP1, SMC1A, KCNQ2, CDC6, FOXRED2, ASH2L, STRIP2,
CHTOP, PDXDC1, GNS, AC112220.2, NDUFC2-KCTD14, ENSG00000264187, SUGT1-DT, H2AZ2, ENSG00000239523, CD27-AS1, POLG-DT, POLR1B, FABP3, MYO9B, PYGB, PPARD, CD164, VPS33A, ZFYVE16, DNAJC28, UBE2B, NAA50, CFAP96, SH2D6, TRIM2,
TRIM23, AC009163.7, SMARCA2, DDX5, PTOV1, CDH24, TPR, NUP205, LAMTOR5, NGRN, SRP54, SUGCT, TYW2, ALDH4A1, MCTP2, PRMT1, AC011445.2, SZT2, NELFA, ENSG00000280426, RARG, MIA2, ENSG00000253390, CCDC192, ANGEL2,
SCYL2, HECW2-AS1, RGS9, WDR70, IP6K1, LOC124904795, VDAC3, STPG1, SF3A3, CDON, DHRS4-AS1, RHOBTB3, DNMBP, DDX19A-DT, IL1R2, KLHL27, MORN5, SDHC, LINC00513, CDKL3, KAZALD1, ITGA3, MEX3C, CNPY2, ZNRD2,
RELCH, PIGC, QRICH1, TIRAP-AS1, BAZ2A, MIR4258, LINC01089, GGPS1, POLR2M, ATG101, ZDHHC2, SEC24C, GRHL2-DT, NUP107, CKS1B, FAF2, GTF2H4, RAP1GDS1, SEPTIN7, AHR, LAMTOR2, LRFN4, ZBTB35, SEC14L1, AC008115.1,
NIPAL3, C1GALT1, RNU4ATAC, RN7SL2, NDUFB7, SET, ENSG00000248668, ENSG00000259132, ZNF397, LINC01732, SDE2, ZWILCH, SNRPA1-DT, GALNT7, RPL13A, PCYT1A, GPN3, BMS1P4-AGAP5, ENSG00000273015, UTP18, LSM11, C19orf53, CIRBP, UBXN6, EEF1AKMT3,
IFIH1, PPP4R3B, TM9SF2, ENSG00000273299, NGDN, MRPL49, LRRC41, PRDX2, ABCA15P, CSPP1, UBN2, H2BC7, LINC02980, MIR4766, AL121761.1, RNF34, SERPINB5, HSP90AB1, AC092944.1, ZCCHC17, RNY4, UQCC6, ZRANB2, KMT5A, RAB2B,
CWC27, ZNF691-DT, KIF18B, TRAF3IP2, VPS4B, MVP, MASTL, AP000769.2, PFKFB3-AS1, RAD52, FASTKD4, SDR39U1, TMEM219, POLE3, MPPE1, NAT10, MYL6, MIR3124, GABARAPL1, FAM156A, CARD8-AS1, LOC124902280, TAF11, GPR108, AC005908.2,
RNVU1-15, SNORA3A, SSR3, HPS5, LINC02168, EIF3D, IFT172, SAXO1, C1orf74, NAPEPLD, KIF3A, SLC7A6, SPATA20, VPS72, PDXK, CFDP1, PSMB8, LIMA1, UQCC3, PSMB4, HACD1, CACYBP, LRP6, TRMO, GARNL3,
LOC105371006, TLR3, AFG1L, MICOS10-DT, RPA2, AC009509.2, ATF4, AC020891.1, CDCA8, EIF2A, COPS5, PRSS22, UTP25, SRCAP, FRG1HP, UBLCP1, MPLKIP, AFG2A, TIMM13, AC016738.1, ZC2HC1C, SHF, PPP2R5E, ENSG00000215067, LINC00921,
MPDU1, CCNB2, RAB3GAP1, EXD1, ENSG00000276302, PREP, CNBD2, ACCS, MRNIP, ASB8, UFD1, SLC25A36, BRD2, PTGER4, MIGA1, DDX18, LINC01275, MTMR14, VPS45, PANK3, PSMA3-AS1, AP005329.3, AL121820.2, EIF2AK3, HNRNPD,
H3-3B, UACA, POLG2, PBRM1, DBP, RPRD2, GRIPAP1, EIF4A1, DYNC1I2, ERCC6L2-AS1, H2BC12, ENSG00000253552, DNMT1, CNOT12, CLPX, DPH3, PSMD1, SNORD12C, LYSMD1, S100A6, ENSG00000267334, RAB28, TRIM41, LRRC51, EIF2AK3-DT,
ADO, ZNF250, NAA15, AC051619.8, BRWD1, COX6A1, RPLP2, TSLIG1, UQCRB-AS1, ZFP62, RPS4X, RBM23, ARHGAP32, DUS4L, GPRC5A, LOC101927495, CDCA3, XPO1, CREB3L2, FSIP1, ENSG00000124224, NDFIP2, ZNF524, HYAL2, SLC30A6,
REG4, PFDN4, ATP6V1A, IWS1, SLC30A6-DT, EMC6, POLG, LRR1, POU2F1, FUZ, BHLHE41, LOC124901405, TBC1D17, CPVL, LDAH, DHX30, ENSG00000282988, MUTYH, DDX39B, SS18, SELENOH, WDR82, PITPNM1, ENSG00000244649, THAP7,
PCNX4-DT, NOB1, PANK1, ISCU, LIPE, PPIP5K2, ITGA6, PTRHD1, PRR5L, PPFIA3, ENSG00000257800, PKIB, GART, RNA5SP21, SMIM2-AS1, AC006483.2, LOC127814295, CXCL16, ISY1, AC022509.4, GCN1, DUT-AS1, PEX5, TEC, RNFT2,
NDUFS4, C11orf65, TUBD1, PHRF1, GIT2, ZFAND3-DT, SNORD84, SNX13, RSPH3, ARMH3, TOR4A, SMIM7, VAV2, MRPS17, TCP11L2, MSL2, ATAD2B, SNORD48, LAPTM4A, ATG16L2, OPLAH, SPRY4, ACACA, RNU6-92P, KHDRBS3,
CDK12, DPP3, TOE1, VPS41, SEPTIN7-DT, UCHL3, WASF2, NDUFC2, ENSG00000258457, FER, RTN4, ENSG00000213594, TTI1, PSPH, MRPL27, PSIP1, RAB21, TTC14, RNF207, AP3S2, NANS, ZSCAN22, CENPN, DDIAS, ZNF121,
ENSG00000237054, FANCI, NCOR2, CCND2, CROT, ENSG00000224032, SLC16A13, APOL2, RRM2, SNHG15, FTO, SLC3A2, GET3, ENSG00000213904, EIF5A, LINC00339, ZNF48, TP53I3, CBLL1, LRPPRC, C1orf105, ATF5, TRIP6, SMARCAL1, LINC02577,
FIZ1, PFKFB3, SIL1, STK35, EIF2B2, LINC00941, SNX33, CSNK2A1, BAZ1B, AC005256.1, LINC03064, SLC60A2, ENSG00000235042, UBE4A, ENSG00000261553, S100A16, CCDC90B, LGR5, SMAD7, PRR5, ACAD10, ENSG00000263809, CCDC77, DDX54, H2BC5,
FNDC3A, SUCLA2, NR1H2, AK2, CDH17, MYBBP1A, IARS1, KRT8, PPP1R12B, LINC02454, NPM1, TLCD1, PPIA, AC008572.1, STK11IP, GON4L, ENSG00000274760, CALM2, ENSG00000273345, RHBDD3, PIGBOS1, ENSG00000230084, PCBP1-AS1, PNN, SUPT4H1,
BORCS8, ATP5F1B, POC1A, SYNJ2BP-COX16, CLIC1, TSLIG2, MINDY1, KHSRP, CARS2, NKTR, TGFBR2, RBM7, USP15, TAF10, GTF3C2, SUPT7L, AJUBA, ZNF184, AL031432.3, RGS20, EPHB3, TMEM38A, AIRIM, LINS1, PRR11,
KLHDC10, NUS1, ENO3, ERBB2, UBE3C, BZW2, LOC100506235, LDLR, CSNK1G3, STX10, SAMD4B, MVK, ENSG00000206828, ASB1, TBC1D22B, RPL26L1, TOMM22, ENSG00000186301, ANKS3, MALAT1, DENND4A, CNOT4, ENSG00000227540, PRKCI, RPS6KA1,
ZAR1L, RPL27, ENSG00000259899, ZMAT5, NBEAL1, GSK3A, LEPROTL1, MED8, CLDN4, SART3, P4HTM, RIOK2, PMS2, MYL12B, GPSM3, COQ10B, WDSUB1, HDLBP, ZNHIT1, SNHG32, SNORD59A, ZNF302, TMEM87A, BZW1, DNAAF3,
RNU6-9, ENSG00000227036, MPZL2, DCP1B, ENSG00000279601, FYCO1, MORN2, CSRNP2, DNAJB5-DT, SLC38A6, RALBP1, NUFIP1, IER2, AP3B1, MALSU1, SRSF7, TMEM9B, DBR1, ULK4, DPM1, TIGAR, AC006026.3, USP8, CDC25C, ZNF546,
ENSG00000257839, WASF1, HDGF, PRRC2C, ENSG00000181222, CHIT1, TK1, PPAT, PBX3, H2AC20, ARGLU1, ENSG00000163156, CEP63, ATG5, WWC2, TOX4, ENSG00000235944, SASH1, ENSG00000188002, H4C8, DRG2, ENSG00000261304, LOC124903667, ORC3, C2CD4A,
HSPA8, ENSG00000275674, PKP2, ENSG00000252850, ENSG00000232098, LPAR1, SERP1, PIGO-AS1, ZNF212, POMK, POC5, THADA, BCAS3, IMP3, SRSF10, GAPDH, MRNIP-DT, POLR1HASP, RAD50, RBBP4, CFAP119, FAF1, ENSG00000263917, LINC02453, UBXN1,
MIR4512, LEO1, MRPS11, TRMT61B, PKNOX1, CLDN12, CCT5, ZSCAN9, MAP3K13, CREBL2, CDK16, POLR2K, WDR6, ENSG00000260233, MED7, MNS1, NECTIN3, POFUT3, H2BC15, TTLL7, POLR3G, YAE1, MGRN1, MIDEAS, ENSG00000277108,
MSMO1, ARL1, PSME3IP1, SIRT4, RNU5E-6P, AIMP2, PPRC1, PCBP2, ME3, HOXA9, UQCRB, VTRNA1-2, FAM76B, NSL1, CATSPERD, SERINC1, EIF1, HOXA-AS3, ENSG00000229582, NDFIP2-AS1, CDC45, AP005432.2, MYO1E, DNAJB5, CROCCP2,
AP000781.1, ZSCAN26, MYL12-AS1, MYL12A, WSB2, UIMC1, LINC01635, GOLGA5, BCL6, NEK4, MRPS31P5, AFMID, TSPAN13, CCDC159, HSPA1B, DMAC2, PPP1R14B, SEC61G, SUGT1, LINC02889, UBXN7, ATN1, VDAC2, PIGN, TRIM40,
ZRANB2-DT, RAB18, PDIA4, MMP15, DUS2, SLC38A2-AS1, DIAPH1, POLR3B, DDX46, CLIP1, PSMC2, MIR4754, DNAAF8, SLC38A4-AS1, ENSG00000235354, FUS, SETDB1, ERCC6L2, MRPL58, YME1L1, SLC19A2, ZNF180, ST20-MTHFS, PSMB9, BSCL2,
EIF3B, LOC105274304, CDCA7L, CEP57, INTS4, MRPL34, ENSG00000255663, BMS1P4, NR6A1, GFM1, AC087752.3, RPRD1B, ANAPC5, ICE1, ENSG00000280032, TMA16, ENSG00000255139, MATR3, DAZAP2, ATP1A1-AS1, RAB29, FBXO33, WRAP53, RTF1, RSRP1,
UBA1, SKA2, KPTN, KDM3A, RN7SL832P, G3BP1, CDIPT, AC092675.1, TPBG, TRMT5, TADA3, RGS5, CDC40, MIR4638, MORN4, RRP9, NCAPD2, ENSG00000233203, MIA2-AS1, ENSG00000271002, CNOT9, POLR2F, RPAP1, DDX50, LUC7L2,
OXNAD1, FRMD4B, ZNF219, CLASP1, ENSG00000279114, TBPL1, ENSG00000275198, AP001267.1, HNRNPUL1, MIR3143, MPC2, RHBDF1, NECAP1, BAHCC1, ZFAND3, ATG7, ENSG00000203441, FAM227A, DPM2, ENSG00000272677, HBS1L, PQBP1, RPL4, LIN54, ST20,
GIN1, RPS6KB1, UQCRC2, PPP3CB-AS1, AC009127.1, SMC3, GUK1, GOT1-DT, TOLLIP, EXOSC8, MRPS27, MIR4757, PNPT1, LSR, ENSG00000256128, SHLD3, PPM1D, SNRNP200, ZNF33A, SNX8, ENSG00000256861, CEP128, ENSG00000260404, UBAP2L, RBM14,
LAMTOR5-AS1, STOML1, SHMT2, RSU1, SHOC2, AC013565.3, RNASEK, CALM3, BBIP1, FUCA1, MRPS16, PHKG2, POLR1H, TK2, INTS14, BECN1, PARK7, ZNF747, TOMM20, CHD2, RPGRIP1L, KRR1, WDR11-DT, CCDC12, PTCD2,
ENSG00000269968, IGFL2-AS1, MRPS10, CTDSP1, CIRBP-AS1, ZNFX1, TDRKH-AS1, LRP10, GLYCTK, CPNE1, FAU, MIR4521, CFL1P1, H4C4, EXOSC9, ZDHHC7, DMKN, ENSG00000111780, CFAP61, AC005342.1, ENSG00000279329, CFAP298-TCP10L, NUTM1, PARP3, IQGAP2,
ARMH4, ATP5MG, ERLEC1, SEPTIN6, PRR15, SHC4, CCDC86, AL139035.1, GAU1, PPM1B, ANO6, PDCD6IP, CEACAM19, OXR1, AC040914.1, ENSG00000246560, RNU2-63P, EED, TEAD1, GABPB1, HBP1, PPA1, LINC01342, PPFIBP1, ENSG00000255517,
AC074044.1, BTD, NDUFS1, SCARNA16, DST, SMIM31, MTIF2, AC073842.2, UQCRQ, JMY, TAF1D, NUP35, CDK5RAP3, GBF1, ENSA, CENPO, GPR39, MTHFS, AKR1A1, ENSG00000260572, RPL19, SEPTIN8, XPC, TSPAN4, DAXX,
MTO1, PPP1R13L, TRAPPC13, RPIA, PA2G4, SLC60A2-DT, ENSG00000239828, GLUD1P3, R3HCC1, METAP2, ENSG00000273297, GTF2A2, ZNF106, SNORD95, AP3S1, C9orf43, CDKN2C, EIF3M, MANCR, GATA6-AS1, BCL7B, FAM174B, RNF125, RNF40, ENSG00000271853,
PSME3, MICAL3, PRKCSH, RPS3A, SOCS5, LZTS2, H3C1, BPGM, FNTB, DHX57, ZNF490, SIDT2, HSPA5, MACC1, AC009961.1, ODAD3, H2BC21, MIR3646, ARPC4, RABGAP1, ARHGAP26, RIMOC1, HAUS8, ATP1B3, H2BC4,
RIBC1, TMEM68, H2AC6, SDF2, ZNF346, INKA1, MRPL46, PRDM10-DT, ODR4, SUPV3L1, COX5A, VPS26A, NOL6, KDM4C, PLXDC1, MGAT5, PGGT1B, DDX19A, POU6F2, GCA, KIF11, LOC105372480, EHF, ITSN1, UBXN2A,
ZBTB4, ETFDH, RPS17, PCLAF, UBE2D3, BNIP2, CFAP54, CPEB3, TRIP10, SRPK1, ERCC5, PLOD3, TP53TG1, IBTK, PDXDC2P, ENSG00000115239, CCT6A, SEC61G-DT, AL359711.2, GATAD1, TARDBP, ZSCAN31, AC087388.1, TMEM260, AC008686.1,
SGO1, ENSG00000270269, ENSG00000254860, TMEM183A, CLHC1, TTC1, AFF1, GGCX, DUT, PCK1, ENSG00000276185, MBTD1, RFC2, RITA1, RAB11A, ANKRD13A, TGIF2, RBM12, PRLR, TMEM69, MED4, PIF1, H2AZ2-DT, AC114956.3, ACP3,
CNOT1, SNRNP40, OSBP, ABHD2, S100PBP, SUN1, LINC00471, SERF2, ECD, ZNF391, POLR2J3-UPK3BL2, MED16, ZFAS1, PIGB, GTF3C2-AS2, ISCA1, FLNA, TMEM205, SPEF2, ENSG00000174840, MIOS, RPS27A, AP1G2, ATF7-NPFF, ZNF622,
VEZT, FRAT1, ENSG00000119812, SAE1, SLC4A1AP, MEIS1, ENSG00000260519, CENPP, CYRIB, COMMD3, KDSR, XRCC6, CHP1, CHD8, MADD, TSFM, BRAF, WDR54, KITLG, PRCC, TAF1A, ARID4A, MED19, ENSG00000226944, TIMM17B,
ENSG00000255234, IFRD1, DDX17, RARS2, GTSE1, PIK3R3, RHOF, PAICS, UTP23, ATR, MXD3, DOC2A, CENPK, F2RL1, UNC45A, SON, LOC101928053, AL161937.1, NARS1, SPRING1, SZRD1, AC008875.1, NOCT, GPR19, OGDH,
MIR200CHG, VARS2, ENSG00000245750, AC010271.2, LINC02026, TTC14-DT, SYS1, GTF2A1-AS1, CMC2, RNFT1, TMEM200B, ENSG00000242242, LRCH3, C1orf174, PRPF38A, UMPS, TYW1B, DGKG, SNRNP27, MAFK, SDF2L1, MIR615, AC007029.1, MED15, SAMD9L,
AKR1D1, ERG28, KPNA4, GLRX, YAE1-DT, ENSG00000260498, ZSCAN25, JADE2, SMIM12, NUCB1, MRPL24, UFSP2, GSTA4, GPALPP1, MCRIP2, YARS1, ZNF335, FEM1A, HRCT1, MIA3, COXFA4, RPL32P3, SINHCAF, PKIA, HACD2,
TMEM217, PIGV, GTF2H1, WDR53, ENSG00000205622, BRCA2, MICOS10, ATF7IP, GEMIN2, MMADHC, MAIP1, CNOT10, ENSG00000245281, HACL1, ZNF384, NEMF, PRCP, ENSG00000255966, PARPBP, STAT3, PCNX4, FAM110A, NUMA1, CFAP298, LINC00881,
ATP5PF, RBBP8NL, DCAF6, YY1AP1, HINFP, RAB3D, GGCT, AC010761.6, ITGAV, THAP6, C5orf24, THAP7-AS1, GDF9, DPP9, PNO1, CXCL3, LMAN2, TINF2, NUF2, CCDC148, SNHG11, BRAP, ZNF263, RPL31, RPS11,
LOC105372710, EXOSC4, SPATA17, SNORA13, FAM149B1, ENSG00000144785, RPL26L1-AS1, MRPS33, NIFK-AS1, DHPS, H2AC7, EEF1A1, LSM10, TEAD4, SYS1-DBNDD2, RNF43, AGAP2-AS1, LINC02983, SEPTIN2, STAT6, ALG5, ENSG00000228274, RALA, TOLLIP-DT, SELENOK,
GTF2A1, SEC31A, FBXO15, GTSE1-DT, ENSG00000279086, PTGES3, POLR3C, SNHG29, ACYP1, TAF13, GNL1, ANAPC7, EID1, GNL3, TIMM22, RPS14, BCL2L14, GPATCH2, RPL21P117, RPL32, C5orf15, RPL26, FAM43A, ENSG00000224897, NOL8,
LETMD1, BRAT1, VAMP8, POLR1G, ZCCHC4, TIMM21, HDAC2, ATF7, SLC38A2, ABCF1, KNL1, EPHA2, ENSG00000261459, CDIPTOSP, RN7SL3, U2AF2, SCAND1, ADCY6, GEMIN6, ATP8A1, ZNF684, WDR11, P4HA1, MRPL51, PPM1L,
ENSG00000231304, TUBA1B, CXXC1, SCAF11, ARID4B, SLFN12, DDX21, APC, PPP6R1, AKT1S1, UTP3, PRR15L, ABLIM1, CBY1, TIPIN, SH3BP5L, ANAPC13, ENSG00000273269, MTFR1, HARS1, FAAP20, VPS13A-AS1, SREK1IP1, PHLDA1, SEPTIN9,
ESR2, LOC105369885, VDR, MAPK14, TRIAP1, XYLT2, TRA2B, ENSG00000224093, MAT2A, C17orf75, CLRN3, OPA3, IL4I1, GNB2, STYK1, UQCRH, ANKRD1, ARL6IP6, SNX1, TBC1D2, SLC24A1, GTPBP8, LSM8, PDHB, COG3,
AP1M2, STRIP1, RNFT1-DT, LBHD1, CITED2, IFT52, LOC100507250, TDP2, RBCK1, ISY1-RAB43, ENSG00000256164, UQCR10, HDAC1, SNHG20, PPP1R21, ENTPD4, RPL21P19, HUS1, NDUFC1, DOHH, TXNRD1, SCAT2, ENSG00000279865, BOLA1, TMX2,
PPP2CA, GPNMB, AC023302.1, GIPC1, MAOA, CTR9, TAFA2, NUP62, AC093503.1, TDRKH, WDR36, PIGO, ZDHHC5, MPDU1-AS1, STOML2, ALOXE3, AL161756.1, TM7SF3, HARS2, B9D1, EWSR1, SRSF1, METTL26, FAM81A, RPL18A,
PSORS1C1, TMEM62, RNF115, PJA2, GOT1, ASB7, HIKESHI, S100A11, DMXL2, EIF4G2, ZNF609, EIF3F, RACGAP1, ANKS6, KRT20, INTS2, SEC11A, PPWD1, CRNKL1, LOC93429, DDX28, ARMC8, HNRNPLL, PAFAH2, SHC1,
AL118558.3, RNU6-1, DEPDC4, ABHD17C, PIP4K2B, PCDH1, MUC1, ANKMY2, ENSG00000197182, CYP51A1, BCCIP, SEM1, DTWD1, FAM133B, HSD17B11, ENSG00000270136, CAPG, FBXO45, SRI, ENSG00000262001, USP53, RN7SK, RPL27A, ENSG00000282682, TAF1A-AS1,
ENSG00000244879, REXO4, ASAH1, DLGAP4-AS1, LOC100652758, SNAP23, LARP4, PRPF40A, TAMM41, CPNE2, MRPL48, SMPDL3B, AC004803.1, AC121761.2, CKLF, L3MBTL2, MEIS2, MARCHF7, CCDC15, ATG12, C10orf143, HSPBAP1, PAIP2, GATC, ENSG00000253582,
RCHY1, ERGIC3, AC018653.1, ENSG00000268790, ZBTB37, DDX39B-AS1, ENSG00000120709, ZNF691, EEF1G, TP53INP1, RPS29, RPS5, RILP, EHMT2, NOL7, COX15, DNAAF10, RPL24, METTL2B, ASF1A, HSDL2, MRPS24, ENSG00000278013, ZZEF1, ZBTB2,
CUL2, GLIPR1L1, YWHAE, TAGAP-AS1, MCM9, GPAT3, ENSG00000278773, HAVCR2, ENSG00000228624, MTARC2, DPP8, CCT8, EME1, RPLP0, LONP1, RPL22L1, AC005523.1, RBM17, TYW5, CEP95, CDK5RAP1, ENSG00000254732, COMMD6, LATS2, PRR3,
WDR62, PXN-AS1, RAB27A, NR4A2, SRP14-DT, PCBP1, DEDD, GAS5, TRIP4, RACK1, ITM2B, ENSG00000258704, SRP14, PRDM10, AL627171.1, RNU6ATAC, SNX27, ENSG00000178636, PDXDC2P-NPIPB14P, ENSG00000258017, SERTAD1, AAAS, HEXIM1, DHCR24, SUCLG1,
ENSG00000279048, GNG4, EHD1, UROS, TBC1D10A, HNRNPH3, MOCS3, MAPK7, ENSG00000272205, PACSIN2, DTWD2, ZNF747-DT, TAPBPL, ENSG00000272888, GIRGL, C22orf23, PML, PKP4, DMXL1, ENSG00000223734, AL109811.4, NR4A3, BMERB1, NDUFB9, TATDN1,
ZNF484, SYDE2, CALCOCO1, H2AC12, STAT2, TMX2-CTNND1, RPL6, CYC1, RBM14-RBM4

Factor: TEAD2 (TEA domain transcription factor 2)
